Organism: Homo sapiens
Source: KEA3, PIPs library
Content: binding partners predicted by PIPs

Interacting proteins (7):
- ACTG1 (actin gamma 1)
- CCNB1 (cyclin B1)
- CDK2 (cyclin dependent kinase 2)
- H3-3A (H3.3 histone A)
- H4C1 (H4 clustered histone 1)
- LIMK1 (LIM domain kinase 1)
- MCM2 (minichromosome maintenance complex component 2)

Kinase: SIK2 (salt inducible kinase 2)
